Innate Immune System
Rattus norvegicus, Reactome, Enrichment Map gene sets

Identifier: 10184553
Note: members projected from human orthologs

Genes (985):
A1bg, AABR07034730.2, AABR07044308.1, AABR07060971.1, AABR07061001.1, AABR07065782.1, AABR07065808.1, AABR07065812.2, AABR07065813.1, Aamp, Abca13, Abi1, Abi2, Abl1, Acaa1b, Acly, Acp3, Actb, Actg1, Actr10, Actr1b, Actr2, Actr3, Adam10, Adam8,
Adgre5, Adgrg3, Adrm1, Aga, Ager, Agl, Agpat2, Ahsg, Aim2, Alad, Aldh3b1, Aldoa, Aldoc, Alox5, Alpk1, Ampd3, Ano6, Anpep, Anxa2, Aoc1, Ap1m1, Ap2a2, Apaf1, Apeh, Apob,
App, Aprt, Arg1, Arhgap45, Arhgap9, Arl8a, Armc8, Arpc1a, Arpc1b, Arpc2, Arpc3, Arpc4, Arpc5, Arsa, Arsb, Art1, Asah1, Atad3a, Atf1, Atf2, Atg7, Atox1, Atp11a, Atp11b, Atp6ap2,
Atp6v0a1, Atp6v0a4, Atp6v0b, Atp6v0c, Atp6v0d1, Atp6v0d2, Atp6v0e1, Atp6v0e2, Atp6v1a, Atp6v1b1, Atp6v1b2, Atp6v1c1, Atp6v1c2, Atp6v1d, Atp6v1e1, Atp6v1e2, Atp6v1f, Atp6v1g1, Atp6v1g2, Atp6v1g3, Atp6v1h, Atp7a, Atp8a1, Atp8b4, B2m,
Baiap2, Bcl10, Bcl2l1, Bin2, Birc2, Birc3, Bpi, Bpifa1, Bpifa2, Bpifb1, Bpifb2, Bpifb4, Bpifb6, Bri3, Brk1, Bst1, Bst2, Btk, Btrc, C10h1orf35, C1qa, C1qb, C1qc, C1r, C1s,
C2, C3, C3ar1, C4a, C4b, C5, C5ar1, C5ar2, C6, C9, Cab39, Calm3, Camp, Cand1, Cant1, Cap1, Capn1, Capza1, Capza2, Card11, Card9, Casp1, Casp2, Casp8, Casp9,
Cat, Ccr6, Cct2, Cct8, Cd14, Cd177, Cd180, Cd19, Cd209a, Cd247, Cd300c2l1, Cd300e, Cd300lb, Cd33, Cd36, Cd3g, Cd4, Cd44, Cd46, Cd47, Cd53, Cd55, Cd59b, Cd63, Cd68,
Cd81, Cd93, Cda, Cdc42, Cdc50a, Cdk13, Ceacam1, Ceacam6, Cep290, Cfd, Cfh, Cfhr2, Cfi, Cfp, Cgm4, Chga, Chi3l1, Chit1, Chrnb4, Chuk, Ckap4, Clec4d, Clec4e, Clec5a, Clec7a,
Clu, Cmtm6, Cnn2, Cnpy3, Colec10, Commd3, Commd9, Copb1, Cotl1, Cpb2, Cpn1, Cpn2, Cpne1, Cpne3, Cpped1, Cr1l, Cr2, Cracr2a, Crebbp, Creg1, Crispld2, Crk, Crp, Csnk2b, Cst3,
Cstb, Ctnnb1, Cts7l2, Ctsa, Ctsb, Ctsc, Ctsd, Ctsg, Ctsh, Ctsk, Ctsl, Ctss, Ctsz, Cul1, Cxcl1, Cxcr1, Cxcr2, Cyb5r3, Cyba, Cybb, Cyfip1, Cyfip2, Cyld, Ddost, Ddx3,
Ddx3x, Ddx41, Defa24, Defa3, Defa31, Defa5, Defa6, Defa8, Defa9, Defal1, Defb1, Defb14, Defb17, Defb18, Defb21, Defb24, Defb25, Defb28, Defb30, Defb36, Defb4, Defb42, Defb43, Defb44, Defb47,
Degs1, Dera, Dgat1, Dhx36, Dhx9, Diaph1, Dnajc13, Dnajc3, Dnajc5, Dnase1l1, Dnm1, Dnm2, Dnm3, Dock2, Dok3, Dpp7, Dsc1, Dsg1, Dsn1, Dsp, Dtx4, Dusp3, Dusp4, Dusp6, Dusp7,
Dync1h1, Dync1li1, Dynll1, Dynlt1, Ear1, Ear1l1, Ecsit, Eea1, Eef1a1, Eef2, Elane, Elmo1, Elmo2, Enpp4, ENSRNOG00000062324, ENSRNOG00000062682, ENSRNOG00000062762, ENSRNOG00000062853, ENSRNOG00000062915, ENSRNOG00000062976, ENSRNOG00000063148, ENSRNOG00000063329, ENSRNOG00000063340, ENSRNOG00000063341, ENSRNOG00000063422,
ENSRNOG00000063550, ENSRNOG00000063572, ENSRNOG00000063707, ENSRNOG00000063791, ENSRNOG00000064041, ENSRNOG00000064061, ENSRNOG00000064085, ENSRNOG00000064129, ENSRNOG00000064245, ENSRNOG00000064390, ENSRNOG00000064481, ENSRNOG00000064486, ENSRNOG00000064524, ENSRNOG00000064582, ENSRNOG00000064836, ENSRNOG00000065160, ENSRNOG00000065181, ENSRNOG00000065237, ENSRNOG00000065406, ENSRNOG00000065564, ENSRNOG00000065629, ENSRNOG00000065670, ENSRNOG00000065675, ENSRNOG00000065690, ENSRNOG00000065855,
ENSRNOG00000066010, ENSRNOG00000066072, ENSRNOG00000066203, ENSRNOG00000066380, ENSRNOG00000066406, ENSRNOG00000066431, ENSRNOG00000066475, ENSRNOG00000066785, ENSRNOG00000066812, ENSRNOG00000066814, ENSRNOG00000066867, ENSRNOG00000066904, ENSRNOG00000066922, ENSRNOG00000066926, ENSRNOG00000066971, ENSRNOG00000067010, ENSRNOG00000067025, ENSRNOG00000067233, ENSRNOG00000067273, ENSRNOG00000067516, ENSRNOG00000067603, ENSRNOG00000067643, ENSRNOG00000067679, ENSRNOG00000067708, ENSRNOG00000067883,
ENSRNOG00000068055, ENSRNOG00000068059, ENSRNOG00000068381, ENSRNOG00000068499, ENSRNOG00000068847, ENSRNOG00000069029, ENSRNOG00000069193, ENSRNOG00000069427, ENSRNOG00000069491, ENSRNOG00000069766, ENSRNOG00000069828, ENSRNOG00000069901, ENSRNOG00000069940, ENSRNOG00000070091, ENSRNOG00000070192, ENSRNOG00000070244, ENSRNOG00000070247, ENSRNOG00000070810, ENSRNOG00000070812, ENSRNOG00000070816, ENSRNOG00000070832, ENSRNOG00000070933, ENSRNOG00000070986, ENSRNOG00000071049, ENSRNOG00000071091,
Ep300, Eppin, Epx, Erp44, F2, Fabp5, Fadd, Faf2, Fbxw11, Fcer1a, Fcer1g, Fcgr1a, Fcgr2b, Fcgr3a, Fcna, Fcnb, Fga, Fgb, Fgg, Fgl2, Fgr, Folr2, Fos, Fpr1, Fpr2,
Frk, Frmpd3, Fth1, Fth1-ps5, Ftl1, Ftl1l2, Fuca1, Fuca2, Fyn, Gaa, Gab2, Galns, Gca, Gdi2, Ggh, Ghdc, Gla, Glb1, Glipr1, Gm2a, Gmfg, Gns, Golga7, Gpi, Gpr84,
Grap2, Grb2, Grn, Gsdmd, Gsdme, Gsn, Gstp1, Gusb, Gyg1, H2-m10.6l, Hbb-b1, Hck, Hebp2, Hexb, Hgsnat, Hk3, Hmgb1, Hmgb1l1, Hmgb1l2, Hmox2, Hp, Hpse, Hras, Hsp90aa1, Hsp90ab1,
Hsp90b1, Hspa1a, Hspa1b, Hspa8, Hvcn1, Icam2, Idh1, Igf2r, Ighl4, Igkv2-112l1, Igkv8-30l1, Igkvl-ps6, Igkvl10, Igkvl12, Igkvl13, Iglc1, Igll1, Ikbkb, Ikbke, Ikbkg, Il1b, Ilf2, Impdh1, Impdh2, Iqgap1,
Iqgap2, Irak1, Irak2, Irf3, Irf5, Irf7, Ist1, Itch, Itgal, Itgav, Itgax, Itgb2, Itk, Itln1, Jun, Jup, Kcmf1, Kcnab2, Kir3dl1, Klrc1, Klrc2, Klrd1, Klrk1, Kpnb1, Kras,
Krt1, Lair1, Lamp1, Lamp2, Lamtor1, Lamtor3, Lat, Lat2, Lbp, Lck, Lcn2, Lcp2, Leap2, Lgals3, Lgmn, Lilra5, Lilrb2, Lilrb3, Lilrb3l, Lilrc2, Limk1, LOC102554637, LOC134483981, LOC134485274, Lpcat1,
Lpo, Lrrc14, Lrrc7, Lta4h, Ltf, Ly86, Ly96, Lyn, Lyz2, Magt1, Malt1, Man2b1, Manba, Map2k3, Map2k4, Map2k6, Map2k7, Map3k1, Map3k14, Map3k7, Mapk1, Mapk10, Mapk11, Mapk12, Mapk13,
Mapk14, Mapk3, Mapk7, Mapk8, Mapk9, Mapkapk2, Mapkapk3, Masp1, Masp2, Mavs, Mbl2, Mcemp1, Mefv, Mgst1, Mif, Mlec, Mme, Mmp25, Mmp8, Mmp9, Mnda, Mospd2, Mpo, Mre11, Ms4a2,
Ms4a3, Mvp, Myd88, Myh9, Myo10, Myo1c, Myo5a, Myo9b, N4bp1, Naprt, Nbeal2, Ncf1, Ncf2, Ncf4, Nck1, Nckap1, Nckap1l, Nckipsd, Ncstn, Ndufc2, Neu1, Nf2, Nfam1, Nfasc, Nfatc1,
Nfatc2, Nfatc3, Nfkb2, Nfkbia, Nfkbib, Nhlrc3, Nit2, Nkiras1, Nkiras2, Nlrc5, Nlrp1a, Nlrp3, Nlrp4, Nlrx1, Nme2, Nod1, Nod2, Nos1, Nos2, Nos3, Np4, Npc2, Nras, Olfm4, Olr1,
Optn, Orm1, Ormdl3, Oscar, Ostf1, P2rx1, P2rx7, Pa2g4, Padi2, Pafah1b2, Pak1, Pak2, Pak3, Panx1, Pdap1, Pdpk1, Pdxk, Pdzd11, Pecam1, Peli1, Peli2, Peli3, Pfkl, Pgam1, Pglyrp1,
Pglyrp2, Pglyrp4, Pgm1, Pgm2, Pgrmc1, Pigr, Pik3c3, Pik3ca, Pik3cb, Pik3r1, Pik3r2, Pik3r4, Pin1, Pirb, Pkml1, Pkp1, Pla2g2a, Pla2g6, Plac8, Plau, Plaur, Plcg1, Plcg2, Pld1, Pld2,
Pld3, Pld4, Plekho2, Plpp4, Plpp5, Pnp, Ppbp, Ppia, Ppp2ca, Ppp2cb, Ppp2r1a, Ppp2r1b, Ppp2r5d, Ppp3ca, Ppp3cb, Ppp3r1, Prcp, Prdx4, Prdx6, Prg2, Prg3, Prkcd, Prkce, Prkcq, Prss1,
Prss2, Prss2l1, Prss3, Prtn3, Psap, Psen1, Psg29, Psgb1, Psma1, Psma2, Psma3, Psma4, Psma5, Psma6, Psma7, Psmb1, Psmb2, Psmb3, Psmb4, Psmb5, Psmb6, Psmb6l1, Psmb7, Psmc1, Psmc2,
Psmc3, Psmc4, Psmc5, Psmc6, Psmd1, Psmd11, Psmd12, Psmd13, Psmd14, Psmd2, Psmd3, Psmd6, Psmd7, Psmd8, Pstpip1, Ptafr, Ptges2, Ptk2, Ptpn11, Ptpn4, Ptpn6, Ptprb, Ptprc, Ptprj, Ptprn2,
Ptx3, Pycard, Pygb, Pygl, Qpct, Qsox1, Rab10, Rab14, Rab18, Rab27a, Rab31, Rab37, Rab3a, Rab3d, Rab44, Rab4b, Rab5b, Rab5c, Rab6a, Rab7a, Rab9b, Rac1, Rac2, Raf1, Rap1a,
Rap1b, Rap2b, Rap2c, Rbsn, Reg3a, Reg3b, Reg3g, Rela, Relb, Retn, Rhoa, Rhof, Rhog, Rig1, Ripk1, Ripk2, Ripk3, Rnase17, Rnase2, Rnase3, Rnase6, Rock1, Rps27a, Rps6ka1, Rps6ka2,
Rps6ka3, Rps6ka5, RT1-A-ps, RT1-CE1, RT1-CE10, RT1-CE14, RT1-CE16, RT1-CE2, Rt1-ec3, RT1-M1-2, RT1-M1-4, RT1-M1-5, RT1-M10-ps1, RT1-M10-ps5, RT1-M2, RT1-M3-1, RT1-M5, RT1-N3, RT1-O1l1, RT1-S3, S100a1, S100a11, S100a8, S100a9, S100b,
Sarm1, Scamp1, Sdcbp, Sell, Serpina1, Serpinb10, Serpinb12, Serpinb1a, Serpinb3, Serpinb6a, Serping1, Shc1, Siglec15, Siglece, Siglecg, Sirpa, Sirpal1, Skp1, Slc11a1, Slc15a4, Slc27a2, Slc2a3, Slc2a5, Slc44a2, Slco4c1,
Slpi-ps2, Snap23, Snap25, Snap29, Sorbs2, Sos1, Sptan1, Src, Srp14, Stat6, Stath, Stbd1, Sting1, Stk10, Stk11ip, Stom, Sugt1, Svip, Svs3b, Syk, Syngr1, Tab1, Tab2, Tab3, Tank,
Tarm1, Tasl, Tax1bp1, Tbc1d10c, Tbk1, Tcirg1, Tec, Ticam1, Ticam2, Tifa, Timp2, Tirap, Tlr1, Tlr10, Tlr2, Tlr4, Tlr6, Tlr7, Tlr8, Tlr9, Tmbim1, Tmc6, Tmem179b, Tmem63a, Tnfaip3,
Tnfaip6, Tnfrsf1b, Tollip, Tom1, Tomm70, Traf2, Traf3, Traf6, Trappc1, Trem1, Trem2, Trim21, Trim32, Trim56, Trpm2, Try10, Try5, Tspan14, Ttr, Tubb4b, Tubb5, Txk, Txn1, Txndc5, Txnip,
Tyrobp, Uba3, Ubb, Ubbl1, Ubc, Ube2d1, Ube2d2, Ube2d3, Ube2m, Ube2v1l1, Ubr4, Unc13d, Unc93b1, Usp14, Usp18, Vamp8, Vapa, Vat1, Vav1, Vav2, Vav3, Vcl, Vcp, Vnn1, Vps35l,
Vrk3, Wasf1, Wasf2, Wasf3, Wipf1, Wipf3, Xrcc5, Xrcc6, Yes1, Ypel5
